Phenotype: Left ventricular dilatation
Species: Homo sapiens
Database: Human Phenotype Ontology gene annotations
Description: Enlargement of the chamber of the left heart ventricle.
Identifier: HP:4000141
Synonyms: Dilated left heart ventricle
Parent terms: is a Abnormal left ventricle morphology

Genes with this phenotype in their diseases (8):
- ALPK3 (alpha kinase 3): cardiomyopathy, familial hypertrophic 27 (OMIM:618052, 3/3)
- DST (dystonin): congenital myopathy 29 (OMIM:621510, 2/6)
- EMD (emerin): dilated cardiomyopathy 3C (OMIM:301163, 6/6)
- HADHB (hydroxyacyl-CoA dehydrogenase trifunctional multienzyme complex subunit beta): mitochondrial trifunctional protein deficiency 2 (OMIM:620300, 1/1)
- HYAL2 (hyaluronidase 2): Muggenthaler-Chowdhury-Chioza syndrome (OMIM:621063, 1/1)
- LDB3 (LIM domain binding 3): cardiomyopathy, dilated, 2l (OMIM:621237, 3/3)
- NEXN (nexilin F-actin binding protein): autosomal recessive dilated cardiomyopathy 2M (OMIM:621261, 4/4)
- NRAP (nebulin related anchoring protein): dilated cardiomopathy 2N (OMIM:621595, 2/2)
